Gene set: pras40
Species: Homo sapiens
Database: Harmonizome dataset GeneRIF Biological Term Annotations
Set type: biological term
Association: gene-biological term associations from literature-supported statements describing functions of genes
Measurement: association by literature curation

Genes (9):
AKT1 AKT1S1 EIF4EBP1 IRS1 MTOR RPS6KB1 TSC2 VEGFA YWHAQ
